# GOBP_NEGATIVE_REGULATION_OF_PEPTIDYL_TYROSINE_PHOSPHORYLATION

Organism: Mus musculus
Source: MSigDB 2026.2.Mm, GO biological process

negative regulation of peptidyl-tyrosine phosphorylation

Members (33):
Cadm4, Cav1, Chmp6, Dmtn, Errfi1, Ggnbp2, Gprc5a, Hnf4a, Igf1, Il18, Lrrk1, Parp14, Pecam1, Pibf1, Ptk6, Ptpn1, Ptpn2, Ptpn6, Ptprc, Samsn1, Sfrp1, Sfrp2, Sh2d1b1, Socs1, Socs4,
Socs5, Spink1, Srcin1, Traf3ip1, Tsg101, Vps25, Zfyve28, Zgpat

Exact source: GO:0050732
